GO term: catalytic step 2 spliceosome
Species: Homo sapiens
Database: Gene Ontology annotations
Description: A spliceosomal complex that contains three snRNPs, including U5, bound to a splicing intermediate in which the first catalytic cleavage of the 5' splice site has occurred. The precise subunit composition differs significantly from that of the catalytic step 1, or activated, spliceosome, and includes many proteins in addition to those found in the associated snRNPs.
Identifier: GO:0071013
Parent terms: is a spliceosomal complex; is a catalytic complex
Child terms with annotated genes: U2-type catalytic step 2 spliceosome (40); U12-type catalytic step 2 spliceosome (38)
Aspect: cellular component
Evidence codes: IBA biological aspect of ancestor; IDA direct assay; IEA electronic annotation

Genes annotated directly (82):
- HNRNPA2B1 (heterogeneous nuclear ribonucleoprotein A2/B1): part of, IDA PMID:11991638; IBA
- FRG1 (FSHD region gene 1): part of, IDA PMID:11991638; IBA
- SF3B3 (splicing factor 3b subunit 3): part of, IDA PMID:11991638
- HNRNPM (heterogeneous nuclear ribonucleoprotein M): part of, IDA PMID:11991638
- MTREX (Mtr4 exosome RNA helicase): part of, IDA PMID:11991638
- SNRPB (small nuclear ribonucleoprotein polypeptides B and B1): part of, IDA PMID:11991638; IBA
- SRRM1 (serine and arginine repetitive matrix 1): part of, IDA PMID:11991638
- CACTIN (cactin, spliceosome C complex subunit): part of, IDA PMID:11991638
- SNRPA1 (small nuclear ribonucleoprotein polypeptide A'): part of, IDA PMID:11991638
- SYNCRIP (synaptotagmin binding cytoplasmic RNA interacting protein): part of, IDA PMID:11991638; IEA
- PRPF19 (pre-mRNA processing factor 19): part of, IDA PMID:11991638
- SRSF1 (serine and arginine rich splicing factor 1): part of, IDA PMID:11991638
- HNRNPF (heterogeneous nuclear ribonucleoprotein F): part of, IDA PMID:11991638
- ESS2 (ess-2 spliceosome associated protein): part of, IDA PMID:11991638; IBA
- DDX41 (DEAD-box helicase 41): part of, IDA PMID:11991638
- PLRG1 (pleiotropic regulator 1): part of, IDA PMID:11991638; IBA
- PRPF6 (pre-mRNA processing factor 6): part of, IDA PMID:11991638; IBA
- SART1 (spliceosome associated factor 1, recruiter of U4/U6.U5 tri-snRNP): part of, IDA PMID:11991638
- PNN (pinin, desmosome associated protein): part of, IDA PMID:11991638; IBA
- SNRPD1 (small nuclear ribonucleoprotein D1 polypeptide): part of, IDA PMID:11991638; IBA
- XAB2 (XPA binding protein 2): part of, IDA PMID:11991638
- DHX8 (DEAH-box helicase 8): part of, IDA PMID:11991638; IBA; IEA
- SF3A1 (splicing factor 3a subunit 1): part of, IDA PMID:11991638; IBA
- PPIL1 (peptidylprolyl isomerase like 1): part of, IDA PMID:11991638; IBA; IEA
- HNRNPU (heterogeneous nuclear ribonucleoprotein U): part of, IDA PMID:11991638
- CRNKL1 (crooked neck pre-mRNA splicing factor 1): part of, IDA PMID:11991638
- SF3A2 (splicing factor 3a subunit 2): part of, IDA PMID:11991638; IBA
- HNRNPK (heterogeneous nuclear ribonucleoprotein K): part of, IDA PMID:11991638
- EFTUD2 (elongation factor Tu GTP binding domain containing 2): part of, IDA PMID:11991638
- RBM8A (RNA binding motif protein 8A): part of, IDA PMID:11991638
- EIF4A3 (eukaryotic translation initiation factor 4A3): part of, IDA PMID:11991638; IDA PMID:22961380; IBA
- LSM2 (LSM2 homolog, U6 small nuclear RNA and mRNA degradation associated): part of, IDA PMID:11991638
- SNRPD2 (small nuclear ribonucleoprotein D2 polypeptide): part of, IDA PMID:11991638; IBA
- SNRPD3 (small nuclear ribonucleoprotein D3 polypeptide): part of, IDA PMID:11991638; IBA
- DDX5 (DEAD-box helicase 5): part of, IDA PMID:11991638
- SF3B2 (splicing factor 3b subunit 2): part of, IDA PMID:11991638; IBA
- DHX38 (DEAH-box helicase 38): part of, IDA PMID:11991638; IEA
- WDR83 (WD repeat domain 83): part of, IDA PMID:11991638; IBA
- CWC27 (CWC27 spliceosome associated cyclophilin): part of, IDA PMID:11991638; IBA; IEA
- RALY (RALY heterogeneous nuclear ribonucleoprotein): part of, IDA PMID:11991638
- RBM22 (RNA binding motif protein 22): part of, IDA PMID:11991638
- CWC22 (CWC22 spliceosome associated protein): part of, IDA PMID:11991638; IDA PMID:22961380; IBA
- SYF2 (SYF2 pre-mRNA splicing factor): part of, IDA PMID:11991638; IBA
- AQR (aquarius intron-binding spliceosomal factor): part of, IDA PMID:11991638; IBA
- HNRNPH1 (heterogeneous nuclear ribonucleoprotein H1): part of, IDA PMID:11991638
- PPIL2 (peptidylprolyl isomerase like 2): part of, IBA; IEA
- SF3B1 (splicing factor 3b subunit 1): part of, IDA PMID:11991638; IBA
- PABPC1 (poly(A) binding protein cytoplasmic 1): part of, IDA PMID:11991638
- PPIE (peptidylprolyl isomerase E): part of, IDA PMID:11991638; IBA
- CWC15 (CWC15 spliceosome associated protein): part of, IDA PMID:11991638; IBA
- ALYREF (Aly/REF export factor): part of, IDA PMID:11991638
- SLU7 (spliceosome associated SLU7): part of, IDA PMID:11991638
- SNRNP200 (small nuclear ribonucleoprotein U5 subunit 200): part of, IDA PMID:11991638
- PPWD1 (peptidylprolyl isomerase domain and WD repeat containing 1): part of, IDA PMID:11991638; IEA
- SNRPF (small nuclear ribonucleoprotein polypeptide F): part of, IDA PMID:11991638; IBA
- HNRNPC (heterogeneous nuclear ribonucleoprotein C): part of, IDA PMID:11991638
- DHX35 (DEAH-box helicase 35): part of, IDA PMID:11991638; IBA
- ZCCHC8 (zinc finger CCHC-type containing 8): part of, IDA PMID:11991638; IBA
- SRRM2 (serine/arginine repetitive matrix 2): part of, IDA PMID:11991638
- RBMX (RNA binding motif protein X-linked): part of, IDA PMID:11991638
- HNRNPR (heterogeneous nuclear ribonucleoprotein R): part of, IDA PMID:11991638; IEA
- SNRPG (small nuclear ribonucleoprotein polypeptide G): part of, IDA PMID:11991638; IBA
- PRP4K (pre-mRNA processing factor kinase PRP4K): part of, IDA PMID:11991638
- TFIP11 (tuftelin interacting protein 11): part of, IDA PMID:11991638
- ISY1 (ISY1 spliceosome associated protein): part of, IDA PMID:11991638; IBA
- CDC5L (cell division cycle 5 like): part of, IDA PMID:11991638
- GPATCH1 (G-patch domain containing 1): part of, IDA PMID:11991638
- LSM3 (LSM3 homolog, U6 small nuclear RNA and mRNA degradation associated): part of, IDA PMID:11991638; IBA
- SNW1 (SNW domain containing 1): part of, IDA PMID:11991638
- SNRPB2 (small nuclear ribonucleoprotein polypeptide B2): part of, IDA PMID:11991638
- PPIL3 (peptidylprolyl isomerase like 3): part of, IDA PMID:11991638; IBA; IEA
- SF3A3 (splicing factor 3a subunit 3): part of, IDA PMID:11991638
- U2AF1 (U2 small nuclear RNA auxiliary factor 1): part of, IDA PMID:11991638
- HNRNPA1 (heterogeneous nuclear ribonucleoprotein A1): part of, IDA PMID:11991638; IBA
- CDC40 (cell division cycle 40): part of, IDA PMID:11991638; IEA; IBA
- PRPF8 (pre-mRNA processing factor 8): part of, IDA PMID:11991638; IBA
- HNRNPA3 (heterogeneous nuclear ribonucleoprotein A3): part of, IDA PMID:11991638; IBA
- MAGOH (mago homolog, exon junction complex subunit): part of, IDA PMID:11991638
- SNRPE (small nuclear ribonucleoprotein polypeptide E): part of, IDA PMID:11991638
- DDX23 (DEAD-box helicase 23): part of, IDA PMID:11991638; IBA
- DHX16 (DEAH-box helicase 16): part of, IBA; IEA
- SNRNP40 (small nuclear ribonucleoprotein U5 subunit 40): part of, IDA PMID:11991638; IBA

Genes annotated directly: part of, IBA (9):
BCAS2, HNRNPA1L2, HNRNPA1L3, LSM7, PHF5A, RBM44, RBMX2, SNRPGP15, SNRPN

Further genes annotated to more specific terms (16):
- ARMC7 (armadillo repeat containing 7)
- BUD13 (BUD13 spliceosome associated protein)
- BUD31 (BUD31 spliceosome associated protein)
- CASC3 (CASC3 exon junction complex subunit)
- CRIPT (CXXC repeat containing interactor of PDZ3 domain)
- FAM32A (family with sequence similarity 32 member A)
- GPKOW (G-patch domain and KOW motifs)
- NKAP (NFKB activating protein)
- PRKRIP1 (PRKR interacting protein 1)
- RBM48 (RNA binding motif protein 48)
- RNF113A (ring finger protein 113A)
- SCNM1 (sodium channel modifier 1)
- SF3B4 (splicing factor 3b subunit 4)
- SF3B5 (splicing factor 3b subunit 5)
- SF3B6 (splicing factor 3b subunit 6)
- SNIP1 (Smad nuclear interacting protein 1)
